Organism: Homo sapiens
Source: DoRothEA, low-confidence levels D and E
Confidence scale: A (highest, curated) to E (lowest, predicted from motifs or co-expression)

Confidence E, positive mode of regulation (1148):
GNA14, TFF3, TULP1, CAPN6, TCP11, RHBDL3, CREB3L1, DOCK7, CFD, FKBP7, CFAP251, ATP13A4, EIF3CL, C1QTNF9B, PNMA8B, PCSK5, FHL1, BRINP3, MAGED2, NYAP1, ZNF835, KIAA0930, ZNF521, OLFML3, RDH8,
ASPA, CLTCL1, COL6A1, BMPER, FAT4, CNTFR, SMAD6, SERPINH1, PLPP1, AMOT, TPM2, CD248, SLIT2, FAM229B, EHD2, BOK, RARRES2, PABPC5, TMEM238, BICC1, CSRP3, SMO, NISCH, SELP, CRH,
STAG2, B4GAT1, YARS1, CCDC40, TMEM119, PTPRB, CACNA1A, CUL7, GLIPR2, LCAT, EHD3, CERCAM, CGNL1, MAMDC4, MXRA8, CC2D2A, LTC4S, SLC9A9, CALHM2, PCDHAC2, EDA, FAM117A, LRFN5, MTSS2, FZD2,
INMT, TGFBR2, CD109, CD276, UBA6, FGR, ADAMTS10, IGDCC3, PTGIS, CNTN1, KCND2, ARHGEF17, PLA2G4A, NRN1, TFRC, SERPINI1, RECK, AK5, NBPF9, SERPINA4, IGF2, IGFBP7, MSX1, SULT1C4, ADCY3,
CABP4, SMARCA2, CYP2D7, DPT, NPB, WNT11, PI16, BHLHE23, ZNF8, APLP1, ALX4, WSCD2, NPTXR, ADAMTS4, LYPD6, EXOC3L4, SSC5D, COL5A2, SELENBP1, CHRDL1, ASIC1, CRACD, NEGR1, MUC1, SLC49A4,
DUS1L, GRIN2A, FBLN7, CLN8, SCARA3, HMCN1, RUNX1T1, FCN3, HSPA12A, LMO2, FAM171A1, ZFAND5, GJC2, EMCN, IL16, COLEC12, BIN1, GASK1B, LHFPL6, C1S, MICAL1, NDNF, CHP1, CCDC183, CADM3,
MYH11, GASK1A, NR2F2, RNF130, COXFA4L3, HSPA12B, PCDHB12, GSN, MAMDC2, STK32A, PNMA1, GAPDH, TMCC2, B3GNT9, HTR2B, SPTBN1, IL33, SAFB, TSPAN9, AFF3, OCLN, CEP19, SNCG, COL5A1, INS-IGF2,
MRC2, SCN2B, TMEM35B, TNXB, RAB9B, SYNE1, BMP4, PCDHGA2, SLC37A2, KCND1, DPEP2, ZEB2, COMTD1, C16orf89, NMNAT2, KCNQ2, CTSO, RCOR2, HTRA3, CCDC80, NES, PRTG, ITGBL1, FAP, YIF1B,
HOXD11, ZCCHC24, OR12D3, ZMIZ1, CAGE1, MAB21L1, CYGB, TP73, CDON, MAP2K2, MISP3, TCF7L1, PARD3B, SRPX, FAM124A, DLG3, NHSL2, SP2, TSLP, NALF1, CALHM5, CD99, ADAMTS12, MAPK10, PYGM,
AGMO, CALM3, NFATC4, PPP1R9B, TSPAN11, ICA1, PRTFDC1, DKK3, ITGA9, PTGS1, SIX2, EMP3, SLC1A7, MMRN2, GRK5, ATP1B2, GPR37L1, EBF2, HEY1, SDC2, CLSTN2, LIMS2, PCDHB11, ARRB1, CYP2E1,
CTSZ, PDGFRB, ADCYAP1R1, CLEC3B, ITM2C, PDZD2, CAMK2A, KRTAP4-7, RPL7A, GAS7, LOXL1, EPHB2, TUBGCP6, HTRA1, TMEM229B, ADAMTS16, B3GALT4, TBXA2R, TRPM5, MGP, IL17D, WDTC1, RASL12, ARHGEF10L, HRK,
ASMTL, SERPING1, CAMKK2, EID2, ADGRG2, CMIP, CCT8L2, KLHL30, CDK2AP1, C3orf18, PLAC9, DPF3, TSPAN1, KCNH7, CTDSP1, GABARAP, SCARA5, ITIH5, OLFM2, OGN, ZNF618, NEURL1B, EBF3, SKI, RNF139,
MEGF8, CHSY3, LILRB5, ST3GAL2, MMP2, ADCY2, YBX3, PCDHB3, CPSF4L, PLCL2, ZNF572, CD99L2, ANKRD29, CDH23, TRIL, SGCE, TPPP3, CPQ, TRABD2B, BRMS1, PLPPR2, SHARPIN, PRR15, PRKX, TXNDC9,
DPYSL2, TMEM115, RGS22, IQSEC1, GUCY1A1, ZNF575, ARMH4, CXCL14, STRA8, FSCN1, SLC25A48, ARHGEF19, DHH, NADSYN1, SEPTIN11, RGS11, SYNPO, PAX5, SLIT3, OC90, GDPD5, ANK1, FZD7, ODAD3, MAF1,
GLI3, ECM2, GPR152, CCN5, BHLHE40, WASF3, FHOD3, SORCS2, PTPN1, BAHCC1, PRRX1, SCD5, CAV1, UGDH, FGF13, SPPL2B, C3orf70, MYLK, GABRE, NYNRIN, ASAP2, SLC66A3, NT5E, FAM13C, SLC8A1,
PAMR1, CXCL12, ECRG4, PGF, COLGALT2, SAMD3, LIM2, CYP2U1, TRIB3, PIEZO1, SARDH, PRKD1, GSTM5, MAGEB1, EPDR1, NDN, NRXN2, FZD1, CLHC1, PMEPA1, NME4, ISLR, PXMP4, SLC16A2, SCO2,
GPR156, PNPLA6, TRIM6, PTPRS, ZDHHC22, NAALADL1, DZIP1, SCN9A, CAVIN3, PRDM5, TNC, CCDC102B, ADGRD1, RPS27A, MFAP2, NT5DC2, CYYR1, CPE, LHX6, ITM2A, RAI2, CYB5R3, CLDN11, PCBP4, NHERF2,
DNM1, HMGA2, KCTD12, CEP112, ENG, PGM5, CCDC3, TCF21, TM4SF18, STARD8, REM1, CMKLR1, DACT3, ANGPT1, FLI1, HABP4, APOD, ZCCHC2, PIGQ, KIF3C, SNX21, ADAMTSL3, RPL28, CPVL, HSPB6,
HVCN1, SH3TC2, APBA1, PLEKHA6, LRRC4, GYPE, FGF21, COBL, FOXC2, COL1A1, RASGEF1C, CRTAP, MMP16, TRPV2, ABCA8, ZNF853, SEPTIN9, SERPINB6, IL4I1, RASA1, GAS1, CCDC102A, A1BG, COPS4, FBLN2,
EFS, OAF, RADIL, TMEM200B, IGFBP6, NAP1L3, MAP3K9, GPR15LG, PCDHB7, PDLIM2, LDOC1, MTHFD1L, CALM1, HEG1, CATSPERQ, BAIAP2L2, JHY, PCOLCE2, CDO1, IRAG1, PLXDC2, SAMD11, VAMP5, ITPKB, EBF1,
CRHBP, ABHD14A, ZFPM2, MPP2, SYNC, CXXC1, ARHGEF16, NPY5R, LDB3, FLRT2, ADD1, TCEAL7, COPZ2, SLC24A3, CAND2, ABCC3, CADM2, SOX5, MRFAP1, GNG2, HHIPL1, NOTCH3, LHFPL4, HMCN2, FBLIM1,
HIC1, CPT1C, MN1, ENTREP2, GLT8D2, NR3C1, PLTP, BGN, PLPP7, SLC9A6, ZNF687, GPX8, COL6A3, SLCO1C1, CD34, GRIP2, PTGFRN, PATL2, LINGO1, MDFI, GNAL, NUCKS1, UNC5C, MEF2C, ENAH,
ALDH1A3, COL1A2, TMEM35A, CILP, MGAT5, CNN1, CMTM8, HR, LRRC17, SETBP1, STX3, HSPB8, GPRC5B, TMEM151A, MTIF2, SYT11, CDC25C, MID1, PPP3CB, ARHGEF6, TEP1, ARHGEF25, COL16A1, ADAMTSL4, SPRY1,
CELF3, MAN1C1, RGS12, GUCY1A2, KANK4, PREX2, ITGA10, DNER, PLA2G5, MAPK8IP1, NFIA, GPM6B, APOBEC3C, S100A16, PRCP, MYCT1, FAM180B, NOVA1, METTL24, ZNF517, AKT1, TMED1, RNF112, LTK, RSPO3,
MRGPRD, PICK1, LDB2, LGR6, NFKB2, MARVELD1, EXD1, GFRA3, CAMK1, CYP3A5, LDLRAD4, PSMG2, ENDOD1, CLRN3, CDK16, GLRX3, EXOC3L2, GALNT13, RO60, GLI2, RGS14, HCAR1, TMEM109, DCHS1, TSPYL5,
RHOT2, GPSM2, NPR2, ADGRL1, PDE5A, ARHGAP23, C1QTNF2, NRGN, LRRC32, SFRP2, FGL2, SHBG, INSYN1, VEGFD, PRDM6, CAVIN1, C6orf15, FYN, MSRB3, POLR2J, EPHX1, COX7A1, UPK2, SORBS3, GNG11,
DIO3, PNMA2, COL8A2, EVC, SLC12A4, VWF, CCNG2, ELOVL2, CORO2B, AOC3, ARAP3, SGCD, IL1B, EMILIN1, TMEM54, CPED1, LYSMD4, DDR1, FGF18, SEPTIN4, CDH5, LMO4, OLFM1, SCN4B, PKNOX2,
RHOJ, COL15A1, ABI3BP, SHC3, OLFML2A, ASPN, NLGN3, NEB, STUM, ARVCF, FCGRT, FAM149A, PCDHGC3, C7, KLF1, PRRC2B, FXN, CBFA2T3, CX3CL1, ADAM33, CYS1, PBX1, ABLIM3, NR2F1, PDGFRL,
CPXM2, GNAI2, S100A4, DBN1, LOXL3, CNPY4, CYTH3, SMOC2, JAM2, KCNJ12, NFIX, PCDHGB7, S100B, MMP11, ANO1, CNRIP1, PODN, DCLK1, RAD54L2, FBN1, LRRC55, TNFSF12, GPRC5C, GFRA2, SLC16A3,
RNH1, PSMA6, NCALD, MAGEH1, CATSPERG, SEMA3B, APOBEC3G, ACP5, TSKS, PEX11A, PHLDB1, C14orf132, TBX18, HSPG2, MEOX1, ABHD18, ABCG4, OMD, PPFIBP2, SORBS1, UBE2G2, PGGHG, DENND2A, POFUT1, APCDD1,
EIF5B, ACOX2, KIF26A, LRRC4B, CRIP1, KRTDAP, CNTN4, COL6A2, VANGL2, TRAPPC2L, PDE1A, CUX1, ADGRA2, APLNR, BRSK1, RAB6B, GDF6, TUBA1A, CDC50A, PCDHB5, EFEMP2, PLXND1, KLHL33, TBX21, RAB23,
SLC15A3, PRICKLE2, ADAMTSL2, CRACR2B, NDUFV3, MFAP5, TFF2, IGFBP5, GLYCTK, APBB2, GPSM1, SSUH2, BNC2, CDR2L, ADCY7, PTPRN2, PPIC, RGMA, LFNG, MAPK12, KCNIP3, PCDHB4, PCDHB10, FGFR1, PAGR1,
PRKCSH, OMG, TTC7B, DCN, PCDHGA3, COL14A1, ANTXR1, SLC2A10, TLE2, BRCA1, RSU1, RELT, CTSK, C1QTNF7, SRPK1, HACD4, NRP1, CCDC8, ASB9, RGS7BP, TSPAN4, REEP2, SPEF1, FBXO38, SYDE1,
FREM1, TSPAN18, MPIG6B, RXRG, GPR153, PLSCR4, COL3A1, PCOLCE, STX4, NAV3, HNRNPL, LIPC, GPT, ANOS1, PIGX, SERPINF1, FXR1, VARS2, TEPSIN, ELN, SETX, GFRA1, IFT38, AGAP1, CYP11B1,
CMBL, SSPN, LAMB2, ARHGEF40, NINJ2, EIF2B2, SOBP, PHGDH, XPNPEP2, SKA2, ADPGK, VIPR1, MYO1C, SMG7, MAOB, ARL6IP5, LRP1, DDR2, CPNE2, ARL2, CHRM1, SEMA6D, MRGPRF, WT1, FGD5,
HEMK1, SPSB4, FOXS1, ZFTA, GLIS2, CPEB1, ARPIN, SOX18, LLGL2, SPARC, PLP1, DNM3, NXPE3, EPB41L1, GPR3, LTBP4, CAVIN2, MED12, ANXA6, VWCE, ADGRL3, LAMA4, DNMT3L, TLN2, NKAIN1,
AFAP1, APBB1, SLC25A23, ALDH1A2, GPR161, BAALC, CHRD, RNF166, PRSS12, CRYBB1, KANK2, CBLN4, PRKN, SMOC1, LLGL1, LGALS1, GPC6, LRRN4CL, ARSB, E2F6, DDC, KCNN3, FUT1, LIX1L, EDNRA,
PALD1, SMIM10, TBC1D24, BMERB1, RGL1, VIM, MRAP2, FSTL1, ANK2, APCDD1L, GTPBP6, SLC6A2, TP53I11, TSHZ3, NRBP1, ITGA11, BHLHE22, BOC, IFFO1, IGDCC4, STAT6, MAP1A, PARVA, PLD3, SHISA3,
CLSTN1, ACE, HEPH, SDC3, DCD, GIPC3, LUM, NUDT11, ABCA2, B3GAT1, DIXDC1, VWA1, DSEL, CCDC89, GALNT11, CD81, GPR173, FBLN5, FNDC5, ZBTB46, CNIH2, GNG7, EID1, TUSC3, FBLN1,
ANKRD35, ETNK2, COL8A1, CARD10, KCNQ3, CRISPLD1, RESP18, ROR1, USP22, SVBP, PDZRN3, FKBP9, ESR1, FUT8, ELANE, IFT52, GNA12, IGSF22, TMOD2, C3, TMEM108, BCHE, CMTM5, FUOM, PCDHB16,
FAIM2, TRPV1, LRRC74A, TPBGL, MIR1915HG, PKN1, FBXO17, NRROS, KIRREL1, CAMK2N1, CHN1, SH2D4B, BACE1, EHBP1, DDAH2, OLFML1, MEOX2, MATN2, AGT, B4GALNT1, TTYH2, LHFPL2, CD4, CARD9, FXYD6,
TTC28, HIP1, SLC2A5, NOS1, ARHGDIB, SELENON, SPAG17, CCN3, DPYSL3, SCN1B, NDUFAF8, NPAS3, SERTAD4, TWIST2, CDK15, CLIP3, COL5A3, JCAD, MGAT4B, NTM, SYN3, TIMP2, NGF, PDE4A, SOD3,
SUSD2, OLFML2B, C10orf90, TNFSF13, ADAMTSL1, FBXL22, CXCL1, LRRC8C, GAREM2, NHLRC4, CHST3, DBH, RGMB, PKDCC, FEZ1, CNTNAP1, TRERF1, CHST14, EPB41L2, NID2, TGFB2, EPHA3, FBXL7, TSHZ1, NPR1,
POGLUT3, MAST2, HSPB2, WNT10B, CHST12, FKBP10, EFEMP1, TNS3, KANK3, XXYLT1, AEBP1, MVB12B, CDC42BPA, KAZALD1, MYH9, FNDC11, LMBR1L, DYSF, PCDHB9, IL17RD, GRK6, HMGCLL1, ADAMTS2, RRAS, SDF4,
VSTM4, EPS8L2, NKD1, ADCY1, ADIPOR1, RGN, AQP1, SFRP4, ZNF331, IL4R, LTBP3, TMEM252, EML1, LARP1B, SAMD4B, PKD1L1, GAL3ST4, BPI, HOXD10, CLIC5, SLC6A3, NAALAD2, B3GNT2, DHRS3, CCDC141,
MAP4, F10, MFAP4, SPEG, ARHGAP31, MPZL1, C10orf62, POPDC1, NDRG2, PALM, KIAA1755, EGFLAM, LRRC56, C1R, ANGPTL2, ART4, KLHL13, RAMP2, PLPPR4, MYH10, HEYL, GALT, FOXF2

Transcription factor: ZNF423 (zinc finger protein 423)
